Organism: Homo sapiens
Source: Human Phenotype Ontology gene annotations

Genes with this phenotype in their diseases (41):
- TMEM216 (transmembrane protein 216): Meckel syndrome (ORPHA:564, occasional)
- RBSN (rabenosyn, RAB effector): congenital myelofibrosis with anemia, neutropenia, developmental delay, and ocular abnormalities (OMIM:620939, 1/3)
- TMEM107 (transmembrane protein 107): Meckel syndrome (ORPHA:564, occasional)
- CENPF (centromere protein F): Stromme syndrome (OMIM:243605, very rare)
- CTBP1 (C-terminal binding protein 1): Wolf-Hirschhorn syndrome (OMIM:194190)
- CACHD1 (cache domain containing 1): Davis-Wells syndrome (OMIM:621566, 2/2)
- CPLX1 (complexin 1): Wolf-Hirschhorn syndrome (OMIM:194190)
- TMEM231 (transmembrane protein 231): Meckel syndrome (ORPHA:564, occasional)
- WT1 (WT1 transcription factor): Meacham Winn Culler Syndrome (OMIM:608978, 2/13)
- B9D1 (B9 domain containing 1): Meckel syndrome (ORPHA:564, occasional)
- ESCO2 (establishment of sister chromatid cohesion N-acetyltransferase 2): Roberts-SC phocomelia syndrome (OMIM:268300)
- NSD2 (nuclear receptor binding SET domain protein 2): Wolf-Hirschhorn syndrome (OMIM:194190)
- TCTN3 (tectonic family member 3): Meckel syndrome (ORPHA:564, occasional)
- ATP6AP1: immunodeficiency 47 (OMIM:300972, 1/1)
- RPGRIP1L (RPGRIP1 like): Meckel syndrome (ORPHA:564, occasional)
- CC2D2A (coiled-coil and C2 domain containing 2A): Meckel syndrome (ORPHA:564, occasional)
- CEP290 (centrosomal protein 290): Meckel syndrome (ORPHA:564, occasional)
- MKS1 (MKS transition zone complex subunit 1): Meckel syndrome (ORPHA:564, occasional); Meckel syndrome, type 1 (OMIM:249000)
- TMEM67 (transmembrane protein 67): Meckel syndrome (ORPHA:564, occasional)
- TMEM237 (transmembrane protein 237): Meckel syndrome (ORPHA:564, occasional)
- RPGRIP1 (RPGR interacting protein 1): Meckel syndrome (ORPHA:564, occasional)
- LETM1 (leucine zipper and EF-hand containing transmembrane protein 1): Wolf-Hirschhorn syndrome (OMIM:194190)
- CILK1 (ciliogenesis associated kinase 1): Cranioectodermal dysplasia 6 (OMIM:621337, 1/5)
- CIROZ (ciliated left-right organizer protein containing ZP-N domains): visceral heterotaxy 14 (OMIM:621080, 1/17)
- B9D2 (B9 domain containing 2): Meckel syndrome (ORPHA:564, occasional)
- LTBP4 (latent transforming growth factor beta binding protein 4): cutis laxa with severe pulmonary, gastrointestinal and urinary anomalies (OMIM:613177, 1/4)
- YARS1 (tyrosyl-tRNA synthetase 1): neurologic, endocrine, and pancreatic disease, multisystem, infantile-onset 2 (OMIM:619418, 1/2)
- EXOC2 (exocyst complex component 2): neurodevelopmental disorder with dysmorphic facies and cerebellar hypoplasia (OMIM:619306, 1/3)
- TCTN2 (tectonic family member 2): Meckel syndrome (ORPHA:564, occasional)
- MYCN (MYCN proto-oncogene, bHLH transcription factor): Feingold syndrome type 1 (OMIM:164280)
- WHCR (Wolf-Hirschhorn syndrome): Wolf-Hirschhorn syndrome (OMIM:194190)
- CREBBP (CREB binding lysine acetyltransferase): Rubinstein-Taybi syndrome due to CREBBP mutations (OMIM:180849, 2/4)
- MYRF (myelin regulatory factor): cardiac-urogenital syndrome (OMIM:618280)
- TXNDC15 (thioredoxin domain containing 15): Meckel syndrome (ORPHA:564, occasional)
- HYLS1 (HYLS1 centriolar and ciliogenesis associated): hydrolethalus syndrome 1 (OMIM:236680)
- TCTN1 (tectonic family member 1): Meckel syndrome (ORPHA:564, occasional)
- EP300 (EP300 lysine acetyltransferase): Rubinstein-Taybi syndrome due to CREBBP mutations (OMIM:180849, 2/4)
- CSPP1 (centrosome and spindle pole associated protein 1): Meckel syndrome (ORPHA:564, occasional)
- FGFRL1 (fibroblast growth factor receptor like 1): Wolf-Hirschhorn syndrome (OMIM:194190)
- PRIM1 (DNA primase subunit 1): primordial dwarfism-immunodeficiency-lipodystrophy syndrome (OMIM:620005, 1/5)
- PPP2R3C (protein phosphatase 2 regulatory subunit B''gamma): gonadal dysgenesis, dysmorphic facies, retinal dystrophy, and myopathy (OMIM:618419, 1/4)

Phenotype: Accessory spleen
An accessory spleen is a round, iso-echogenic, homogenic and smooth structure and is seen as a normal variant mostly on the medial contour of the spleen, near the hilus or around the lower pole. This has no pathogenic relevance.
Identifier: HP:0001747
Parent terms: is a Supernumerary spleens
